# FOSB (FosB proto-oncogene, AP-1 transcription factor subunit)

Organism: Homo sapiens
Source: ChEA3 tissue library, skin
Content: genes co-expressed with the factor in samples of this tissue

Co-expressed genes (300):
ZFP36, FOS, DUSP1, NR4A1, CSRNP1, KLF6, CH507-42P11.8, JUNB, JUN, EGR1, SOCS3, KLF2, DUSP2, ZFP36L1, MIDN, IER2, NRARP, NR4A2, TIPARP, ATF3, SLC25A25, HAS1, RHOB, TRIB1, NFKBIZ,
BTG2, ITPRIP, JUND, ZC3H12A, KLF4, ETS2, RP11-253M7.3, PPP1R15A, RP11-192H23.4, SAMD11P1, PER1, ID1, PPP1R26P1, SAPCD2P3, NDEL1, AACS, HES1, YBX1P4, MYC, SMAD7, ATP5MC1P6, CRY2, MFSD2A, PIM3, TACC2,
SIK1, MCL1, MT-ND5, HBEGF, KRT18P57, SPDEF, SLC38A9, SLC22A20P, ASTL, RASEF, AC138647.1, SYTL1, ATP2C2, WNT3A, TYRO3P, TMEM63C, RP4-756H11.4, KDM6B, AMDHD1, NFKBIA, SSTR1, GARIN4, EGR2, METTL21A, RP11-567G24.1,
TRBV3-2, SEMA4A, ZFP36L2, RP11-1J11.1, WDFY2, ABT1P1, C15orf40, KLF7, ACTG1P3, MYO5C, SNRK, CTB-75G16.1, BHLHE40, BICDL1, HNRNPRP1, MNT, EPHA2, TNFAIP3, THBD, TPPP, GPRC5C, RP11-239C9.1, ZBTB12BP, INAVA, DENND3,
KCNJ18, PRMT1P1, GPT, LRG1, RP11-17E4.1, BBS5, EDN2, NRG1, IQCN, PLEKHG6, AHNAK2, CELSR1, RASSF6, ARHGEF5, SACK1G, RP11-974F13.5, ABHD17AP3, ARHGEF34P, CDC42EP3P1, NR4A3, LINC03040, MICAL2, CYP4F23P, PLXNA2, PTGER4,
KY, ZNF331, CEBPA, SOWAHC, ZNF746, PLEKHM1P1, KLF9, EML6, PPP1R1B, CHD2, CDC42EP4, CTD-2522E6.4, USP17L1, RP11-98L5.5, EGFR, RP11-718M20.5, DST, LDLR, HUS1B, SLC25A2, USP36, SKOR2, ITPKC, FOSL1, MS4A4E,
WEE1, TBC1D10A, RP11-451F14.1, RP11-823P9.3, MYH14, AC011999.1, FAM204CP, NBPF10, KCNQ1, RALGDS, GOSR1, VMP1, PLEKHH3, PNPLA5, TBX3, MUCL1, PLIN5, MTND4P12, MIDEAS, CA12, FAM131A, RASD1, RP13-39P12.2, SLC38A2, SACK1F,
DLL1, AC007557.5, BRD2, TFEB, PAK6, CYP4A27P, ZNF750, TRPM4, RP11-188C12.2, CASZ1, RPS20P31, GGT6, EPN2, DUSP7, ADRB2, CYP3A5, MAPK13, RP11-397P13.6, BRD7P4, RNY4P13, EPC1, DGKH, PPP1R15B, RP11-395C17.1, PTK2B,
PLK3, ACSM3, TRPV6, FOXA1, ARHGAP27, AOPEP, LRRC26, HS3ST6, FANCC, IL34, DLX2, CDC42BPG, HSPA1B, CPHL1P, RPH3AL, ADAMTS1, CRIPTOP6, OSBPL2, EIF4BP5, AC087651.1, MARCKSL1P1, RP11-193I22.2, CD207, CCDC9, CRACR2B,
STX11, ARC, NOTCH4, FLCN, PSAPL1, CBFA2T2, FBXL14, SRGAP1, GNAT1, RP11-346C16.2, SLFNL1, SCGB2A2, DEGS2, KLF10, PAX1, SLC7A5P2, SPINK4, RP11-548K12.8, GCSAM, ST6GALNAC1, LDHD, WNT7B, CATSPERB, BMPR1AP1, FCN2,
SERHL2, TERT, PTPN3, LAMA5, SPTBN2, ATP6V1B1, GPX3, HMGCS2, TNS4, KANK1, RREB1, LINGO3, ALDH1L1, COL7A1, ERRFI1, EIF1, IFFO2, U2AF1, KRT17P1, CH17-60O17.5, AK3P5, HAS3, GPR157, ACSM1, MT-ND1,
IGHV3-75, KCNJ5, KIAA1671, FAT2, MED13L, MT1X, HSPA1A, CAV3, PROSER3, TMC7, B3GNT5, NLRP1, MESTP1, PGAM1P5, LRRC8E, DNAJB1, SSBP2, PLEKHM1, SH2D3A, TPPP3, FOSL2, RASAL1, KREMEN1, KRT10, ZNF264
